Curated Gene Ontology annotations of one organism
Evidence codes: ISS sequence or structural similarity

mitochondrial inner membrane (cellular component, GO:0005743)
- mt-cyb (Cytochrome b): located in, ISS

Organism: Apogon semilineatus
